Organism: Mus musculus
Source: miEAA, miRWalk GO mature

microRNAs (15):
- mmu-let-7b-5p
- mmu-miR-124-3p
- mmu-miR-17-5p
- mmu-miR-181a-5p
- mmu-miR-190a-5p
- mmu-miR-24-3p
- mmu-miR-26a-5p
- mmu-miR-301b-3p
- mmu-miR-30e-5p
- mmu-miR-324-3p
- mmu-miR-340-5p
- mmu-miR-34b-5p
- mmu-miR-362-5p
- mmu-miR-541-5p
- mmu-miR-9-5p

microRNA set: GO0001540 beta amyloid binding
